Disease: proteasome-associated autoinflammatory syndrome 1
Species: Xenopus laevis
Database: Alliance of Genome Resources disease annotations
Description: A proteasome-associated autoinflammatory syndrome that is characterized by early childhood onset of annular erythematous plaques on the face and extremities with subsequent development of partial lipodystrophy and laboratory evidence of immune dysregulation and that has material basis in homozygous or compound heterozygous mutation in the PSMB8 gene on chromosome 6p21. Digenic forms of PRAAS1 can be caused by heterozygous mutation in the PSMB8 gene and heterozygous mutation in either the PSMA3 gene on chromosome 14q23 or in the PSMB4 on chromosome 1q21.
Identifier: DOID:0050553
Synonyms: ALDD; autoinflammation, lipodystrophy, and dermatosis syndrome; CANDLE; chronic atypical neutrophilic dermatosis with lipodystrophy and elevated temperature syndrome; JMP syndrome; joint contractures, muscular atrophy, microcytic anemia, and panniculitis-induced lipodystrophy
Parent terms: is a autosomal recessive disease; is a proteasome-associated autoinflammatory syndrome; is a digenic disease
Evidence codes: IEA electronic annotation

Associated genes (1):
- psmb8.L (proteasome 20S subunit beta 8 L homeolog): implicated via orthology, IEA based on PSMB8 (Hsa)
